# ZSCAN16 (zinc finger and SCAN domain containing 16)

Organism: Homo sapiens
Source: TransmiR v3, ChIP-seq

Level 1: binding at a predicted promoter (8):
- hsa-mir-1180
- hsa-mir-12136
- hsa-mir-1226
- hsa-mir-1296
- hsa-mir-4726
- hsa-mir-4734
- hsa-mir-603
- hsa-mir-640

Level 2: binding at a promoter supported by high-throughput data (2):
- hsa-mir-4512
- hsa-mir-933
